# beta-Mangostin

Organism: Homo sapiens
Source: Probes & Drugs

Targets (10):
- GAA (alpha glucosidase): biochemical pActivity 4.65
- SIRT2 (sirtuin 2): biochemical pActivity 4.72
- NEU1 (neuraminidase 1): biochemical pActivity 4.41
- MGAM2 (maltase-glucoamylase 2 (putative)): biochemical pActivity 4.65
- RELA (RELA proto-oncogene, NF-kB subunit): biochemical pActivity 4.92
- NFKB1 (nuclear factor kappa B subunit 1): biochemical pActivity 5.12
- FASN (fatty acid synthase): biochemical pActivity 4.61
- MGAM (maltase-glucoamylase): biochemical pActivity 4.65
- IDH1 (isocitrate dehydrogenase (NADP(+)) 1): biochemical pActivity 4.92
- SI (sucrase-isomaltase): biochemical pActivity 4.65
